GO term: DNA replication initiation
Species: Macaca mulatta
Database: Gene Ontology annotations
Description: The process in which DNA-dependent DNA replication is started; it begins when specific sequences, known as origins of replication, are recognized and bound by the origin recognition complex, followed by DNA unwinding.
Identifier: GO:0006270
Synonyms: DNA-dependent DNA replication initiation
Parent terms: is a DNA metabolic process; part of DNA-templated DNA replication
Child terms with annotated genes: cell cycle DNA replication initiation (5)
Aspect: biological process
Evidence codes: IBA biological aspect of ancestor; IEA electronic annotation

Genes annotated directly (3):
- GINS3 (GINS complex subunit 3): involved in, IBA
- NOC3L (NOC3 like DNA replication regulator): involved in, IBA
- TOPBP1 (DNA topoisomerase II binding protein 1): involved in, IBA

Genes annotated directly: involved in, IEA (6):
- MCM2 (minichromosome maintenance complex component 2)
- MCM3 (minichromosome maintenance complex component 3)
- MCM4 (minichromosome maintenance complex component 4)
- MCM6 (minichromosome maintenance complex component 6)
- POLA1 (DNA polymerase alpha 1, catalytic subunit)
- PRIM1 (DNA primase subunit 1)

Genes annotated directly: involved in, IBA; IEA (9):
CDC6, ORC2, ORC6, ORC4, ORC1, PRIM2, ORC3, POLA2, MCM10

Genes annotated directly: involved in, IEA; IBA (4):
- CDC45 (cell division cycle 45)
- MCM5 (minichromosome maintenance complex component 5)
- MCM7 (minichromosome maintenance complex component 7)
- ORC5 (origin recognition complex subunit 5)

Further genes annotated to more specific terms (1):
CDT1
